Organism: Xenopus laevis
Source: Gene Ontology annotations
Aspect: biological process
Evidence codes: IEA electronic annotation

Genes annotated directly (2):
- dll3.L (delta like canonical Notch ligand 3 L homeolog): acts upstream of or within, IEA
- notch2.S (notch 2 S homeolog): acts upstream of or within, IEA

Further genes annotated to more specific terms (17):
- dhrs3.L (dehydrogenase/reductase (SDR family) member 3 L homeolog)
- edil3.L (EGF like repeats and discoidin domains 3 L homeolog)
- foxb1.S (forkhead box B1 S homeolog)
- grem1.L (gremlin 1, DAN family BMP antagonist L homeolog)
- hey1.S (hes related family bHLH transcription factor with YRPW motif 1 S homeolog)
- irx1.L (iroquois homeobox 1 L homeolog)
- irx1.S (iroquois homeobox 1 S homeolog)
- irx3.L (iroquois homeobox 3 L homeolog)
- pgat.L (Primordial germ cell-associated transcript protein L homeolog)
- pld6.S (phospholipase D family member 6 S homeolog)
- ripply2.2.S (ripply2 homolog, gene 2 S homeolog)
- ripply2.S (ripply transcriptional repressor 2 S homeolog)
- ror2.L (receptor tyrosine kinase like orphan receptor 2 L homeolog)
- sdc4.L (syndecan 4 L homeolog)
- tdrd5.L (tudor domain containing 5 L homeolog)
- tigd5.L (tigger transposable element derived 5 L homeolog)
- wt1.S (WT1 transcription factor S homeolog)

GO term: segmentation
The regionalization process that divides an organism or part of an organism into a series of semi-repetitive parts, or segments, often arranged along a longitudinal axis.
Identifier: GO:0035282
Parent terms: is a regionalization
Child terms with annotated genes: somitogenesis (5); blastoderm segmentation (6); segment specification (6); trunk segmentation (1)
